Organism: Homo sapiens
Source: miEAA, GO Annotations indirect mature

microRNAs (19):
hsa-miR-193b-3p hsa-miR-27a-3p hsa-miR-29a-3p hsa-miR-29b-3p hsa-miR-29c-3p hsa-miR-3124-3p hsa-miR-3160-5p hsa-miR-32-5p hsa-miR-329-3p hsa-miR-335-5p hsa-miR-362-3p hsa-miR-3667-3p hsa-miR-3682-5p hsa-miR-615-3p hsa-miR-6734-3p hsa-miR-6868-3p hsa-miR-8485 hsa-miR-92a-3p hsa-miR-92b-3p

microRNA set: hydroxymethylglutaryl-CoA reductase (NADPH) activity (GO:0004420)
